Organism: Mus musculus
Source: MSigDB 2026.2.Mm, Mammalian Phenotype Ontology

Members (13):
- Ccl2 (C-C motif chemokine ligand 2)
- Ccr2 (C-C motif chemokine receptor 2)
- Ccr7 (C-C motif chemokine receptor 7)
- Ccrl2 (C-C motif chemokine receptor-like 2)
- Flt3l (FMS-like tyrosine kinase 3 ligand)
- Fpr2 (formyl peptide receptor 2)
- Fscn1 (fascin actin-bundling protein 1)
- Hpse (heparanase)
- Ifng (interferon gamma)
- Marco (macrophage receptor with collagenous structure)
- Pla2g2d (phospholipase A2, group IID)
- Plcg2 (phospholipase C, gamma 2)
- Plet1 (placenta expressed transcript 1)

Gene list: MP_ABNORMAL_DENDRITIC_CELL_MIGRATION
any anomaly in the movement of dendritic cells from one site to another
Exact source: MP:0020349
